Organism: Canis lupus familiaris
Source: Gene Ontology annotations
Aspect: molecular function
Evidence codes: IEA electronic annotation

Genes annotated directly (1):
- TRAF3IP3 (TRAF3 interacting protein 3): enables, IEA

GO term: zf-TRAF domain binding
Binding to a TRAF-type zinc finger domain of a protein.
Identifier: GO:0044198
Synonyms: TRAF-type zinc finger domain binding; zinc finger TRAF-type domain binding; zinc-finger-TRAF domain binding
Parent terms: is a protein domain specific binding
